Organism: Homo sapiens
Source: Harmonizome dataset GO Biological Process Annotations 2023
Set type: biological process
Association: gene-biological process associations from curated gene annotations
Measurement: association by literature curation

Genes (18):
ATF3, ATF4, ATF6, ATF6B, CEBPB, CREB3L1, CREB3L3, DDIT3, HIF1A, HSPA5, KLF2, MAPK7, MBTPS2, MUC1, NFE2L2, RBPJ, TP53, VEGFA

Gene set: positive regulation of transcription from RNA polymerase II promoter in response to stress
Any process that increases the frequency, rate or extent of transcription from an RNA polymerase II promoter as a result of a stimulus indicating the organism is under stress. The stress is usually, but not necessarily, exogenous (e.g. temperature, humidity, ionizing radiation). (Gene Ontology, GO_0036003)
Link: http://amigo.geneontology.org/amigo/term/GO_0036003
